Organism: Homo sapiens
Source: Enrichr library DisGeNET
Set type: genes associated with a disease
Resource: https://www.disgenet.org

Genes (42):
- ABCB1 (ATP binding cassette subfamily B member 1)
- BCL2 (BCL2 apoptosis regulator)
- BIRC5 (baculoviral IAP repeat containing 5)
- BIRC7 (baculoviral IAP repeat containing 7)
- CCL2 (C-C motif chemokine ligand 2)
- CD44 (CD44 molecule (IN blood group))
- CDH1 (cadherin 1)
- CDK2 (cyclin dependent kinase 2)
- CDKN1A (cyclin dependent kinase inhibitor 1A)
- CDKN1B (cyclin dependent kinase inhibitor 1B)
- CDKN2A (cyclin dependent kinase inhibitor 2A)
- CEACAM1 (CEA cell adhesion molecule 1)
- CIB1 (calcium and integrin binding 1)
- DAB2IP (DAB2 interacting protein)
- DAP (death associated protein)
- EZH2 (enhancer of zeste 2 polycomb repressive complex 2 subunit)
- FGF2 (fibroblast growth factor 2)
- FGFR3 (fibroblast growth factor receptor 3)
- FOSL1 (FOS like 1, AP-1 transcription factor subunit)
- HRAS (HRas proto-oncogene, GTPase)
- IFNA1 (interferon alpha 1)
- IFNA13 (interferon alpha 13)
- IFNA2 (interferon alpha 2)
- IL2 (interleukin 2)
- IL6 (interleukin 6)
- NFKB1 (nuclear factor kappa B subunit 1)
- NQO1 (NAD(P)H quinone dehydrogenase 1)
- NR1H2 (nuclear receptor subfamily 1 group H member 2)
- S100A11 (S100 calcium binding protein A11)
- S100A4 (S100 calcium binding protein A4)
- S100A8 (S100 calcium binding protein A8)
- S100A9 (S100 calcium binding protein A9)
- SAI1 (suppression of anchorage independence 1)
- SLC11A1 (solute carrier family 11 member 1)
- SLC12A9 (solute carrier family 12 member 9)
- SYN3 (synapsin III)
- TERT (telomerase reverse transcriptase)
- TNF (tumor necrosis factor)
- TP53 (tumor protein p53)
- UPK2 (uroplakin 2)
- VEGFA (vascular endothelial growth factor A)
- WNT7B (Wnt family member 7B)

Gene list: Carcinoma of urinary bladder, superficial
